GO term: ABC-type peptide antigen transporter activity
Species: Gallus gallus
Database: Gene Ontology annotations
Description: Catalysis of the reaction: peptide antigen(in) + ATP = peptide antigen(out) + ADP + phosphate.
Identifier: GO:0015433
Synonyms: ATP-dependent peptide antigen transmembrane transporter activity; major histocompatibility peptide transporter activity; peptide antigen-transporting ATPase activity
Parent terms: is a ABC-type peptide transporter activity
Aspect: molecular function
Evidence codes: IBA biological aspect of ancestor; IEA electronic annotation

Genes annotated directly (2):
- TAP1 (transporter 1, ATP binding cassette subfamily B member, MHCB region): enables, IBA; IEA
- TAP2 (transporter 2, ATP binding cassette subfamily B member, MHCB region): enables, IEA
